Relations of Homo sapiens GPX7 in curated interaction databases, through Pathway Commons

GPX7 interacts with ASPH (IntAct/BioGRID) [PMID 32296183]; BMP4 (BioGRID) [PMID 33961781]; C1orf52 (IntAct/BioGRID) [PMID 28514442, 33961781]; CEP70 (IntAct/BioGRID) [PMID 25416956]; CHMP1A (IntAct/BioGRID) [PMID 28514442]; CHORDC1 (BioGRID) [PMID 33961781]; CPEB2 (BioGRID) [PMID 26446990]; CPNE7 (IntAct/BioGRID) [PMID 32296183]; DMWD (IntAct) [PMID 32814053]; DNAJB11 (BioGRID) [PMID 23123197]; DNPEP (BioGRID) [PMID 33961781]; EEF1A1 (BioGRID) [PMID 23123197]; EIF2AK2 (IntAct/BioGRID) [PMID 28514442, 33961781]; ERO1A (BioGRID) [PMID 21215271]; FARSB (IntAct/BioGRID) [PMID 28514442, 33961781]; FTO (IntAct/BioGRID) [PMID 28514442, 33961781]; GAK (IntAct/BioGRID) [PMID 28514442, 33961781]; GET3 (IntAct/BioGRID) [PMID 25416956, 32296183]; GMPS (BioGRID) [PMID 33961781]; H1-5 (BioGRID) [PMID 23123197]; H2AC20 (BioGRID) [PMID 33961781]; HNF4A (BIND) [PMID 14988562]; HPCAL4 (BioGRID) [PMID 33961781]; HS3ST1 (BioGRID) [PMID 33961781]; HSPA13 (BioGRID) [PMID 33961781].
GPX7 interacts with HSPA14 (IntAct/BioGRID) [PMID 28514442]; HSPA5 (BioGRID) [PMID 23123197]; HSPA9 (BioGRID) [PMID 23123197]; HTT (IntAct) [PMID 32814053]; LYRM4 (IntAct/BioGRID) [PMID 28514442, 33961781]; MCTS1 (IntAct/BioGRID) [PMID 28514442, 33961781]; NCALD (IntAct/BioGRID) [PMID 32296183]; NFS1 (IntAct/BioGRID) [PMID 28514442, 33961781]; NMU (BioGRID) [PMID 33961781]; NTAQ1 (IntAct/BioGRID) [PMID 32296183]; OCRL (BioGRID) [PMID 33961781]; OR2L13 (BioGRID) [PMID 33961781]; P4HB (BioGRID) [PMID 23919619]; PAPSS1 (IntAct/BioGRID) [PMID 28514442, 33961781]; PARP1 (BioGRID) [PMID 35013556]; PAXX (BioGRID) [PMID 33961781]; PCDH1 (BioGRID) [PMID 33961781]; PDIA4 (BioGRID) [PMID 23123197]; PHETA1 (IntAct/BioGRID) [PMID 28514442, 33961781]; PLEKHJ1 (IntAct/BioGRID) [PMID 28514442, 33961781]; PLPBP (IntAct/BioGRID) [PMID 28514442, 33961781]; PSME1 (IntAct/BioGRID) [PMID 28514442]; PTPN11 (IntAct/BioGRID) [PMID 28514442, 33961781]; PYCR3 (BioGRID) [PMID 33961781]; RANBP3 (BioGRID) [PMID 33961781].
GPX7 interacts with RIPK1 (IntAct/BioGRID) [PMID 28514442, 33961781]; SEC23IP (IntAct/BioGRID) [PMID 28514442]; SGTA (IntAct/BioGRID/HPRD) [PMID 16189514, 32296183]; SGTB (IntAct/BioGRID) [PMID 32296183]; SH3GL1 (IntAct/BioGRID) [PMID 28514442, 33961781]; SNX1 (IntAct/BioGRID) [PMID 28514442, 33961781]; SPRED1 (IntAct) [PMID 32814053]; TCF25 (IntAct/BioGRID) [PMID 32296183]; THNSL1 (IntAct/BioGRID) [PMID 28514442, 33961781]; THYN1 (IntAct/BioGRID) [PMID 28514442, 33961781]; TNFSF9 (BioGRID) [PMID 33961781]; TRIM67 (BioGRID) [PMID 36215168]; UBQLN2 (IntAct/BioGRID) [PMID 32296183]; UBQLN4 (IntAct/BioGRID/HPRD) [PMID 16713569]; UTP6 (IntAct/BioGRID) [PMID 28514442, 33961781]; ZC3HAV1L (IntAct/BioGRID) [PMID 28514442, 33961781]; ZC3HC1 (IntAct/BioGRID) [PMID 28514442, 33961781]; ZG16B (IntAct/BioGRID) [PMID 28514442, 33961781].